# response to alkaline pH

Organism: Rattus norvegicus
Source: Gene Ontology annotations
Aspect: biological process
Evidence codes: IEP expression pattern; ISO sequence orthology

Any process that results in a change in state or activity of a cell or an organism (in terms of movement, secretion, enzyme production, gene expression, etc.) as a result of a pH stimulus with pH > 7. pH is a measure of the acidity or basicity of an aqueous solution.

Genes annotated directly (2):
- Acer1 (alkaline ceramidase 1): involved in, ISO
- Slc4a1 (solute carrier family 4 member 1 (Diego blood group)): involved in, IEP PMID:10600930

Further genes annotated to more specific terms (4):
Gh1, Icmt, Insrr, Kcnk4

Identifier: GO:0010446
Synonyms: response to basic pH
Parent terms: is a response to pH
Child terms with annotated genes: cellular response to alkaline pH (4)
